Gene set: PMC10363146-41598 2023 38681 MOESM1 ESM.pdf-506-MAFA MAFA
Species: Homo sapiens
Database: Enrichr library Rummagene transcription factors
Study: PMC10363146
Set type: gene sets mined from supplementary tables of open-access papers
Resource: https://rummagene.com/

Genes (26):
H2BC26, IL10RB, GBP3, PODXL2, UBE2W, CCNF, CDH18, KRT32, TJP2, ERMP1, UCP2, NTSR2, LRRC28, MINPP1, MRPL49, ASIC1, TBC1D2, DNAJC3, ACSL4, GBP1, MINDY1, ELOVL5, DCUN1D1, UBR4, PAK2,
GBP2
